# microtubule lateral binding

Organism: Saccharomyces cerevisiae S288C
Source: Gene Ontology annotations
Aspect: molecular function
Evidence codes: IDA direct assay

Binding to the side of a microtubule.

Genes annotated directly (1):
- SPC72 (gamma-tubulin complex subunit SPC72): enables, IDA PMID:9382872

Identifier: GO:0099609
Parent terms: is a microtubule binding
